Smoking Behaviors
Homo sapiens, Enrichr library DisGeNET

Set type: genes associated with a disease
Resource: https://www.disgenet.org

Genes (208):
USP34, TRPM3, CHRNB3, DOCK3, PINX1, DNMT3A, STK10, MIPEP, ACAN, WWOX, SPOCK1, ADAMTS9-AS2, ASB2, VIRMA, TEX26-AS1, PEPD, WNT2, ADAMTS7, ACAP2, AMZ1, KAT8, NRXN3, EYA2, ADAMTSL3, SNX10,
TG, SNX25, LINC02135, ARHGAP15, STK33, ALPK3, SH2B1, HSD17B3, PTCHD1-AS, NAV1, RASA2, MAP2K5, CDAN1, PSMA4, SYT17, RNF103-CHMP3, LINC00469, SFXN2, CMIP, BBX, NRXN1, NT5DC2, PAK5, CDH13, CLSTN2,
CPEB4, YWHAQ, RAB3B, TGFB2, FNDC3B, MED12L, QPCTL, CGAS, ADGRG6, TNNI3K, ITPR1, THSD7B, FTO, NHSL2, NPAS2, KCTD19, PTCH1, SUFU, ATP2A1, FAM13A, CALCR, PAPPA, LINC00678, BDNF, PRMT3,
CHRNA3, GNA12, PRKN, LTBP1, MORF4L1, CARM1, BDNF-AS, IQCJ-SCHIP1, RSPO3, KIAA1217, STX18-AS1, MYO1F, EGLN2, RET, CDK6, SOS2, PSCA, IPO9-AS1, EFEMP1, DOCK1, PDE1C, IKZF4, PTPRD, SLC39A8, TSEN15,
INO80E, TNK2, FPGT-TNNI3K, LCORL, HHIP, SLC22A4, ZNF423, TNIK, NTN1, HOXC4, LINC00448, ANAPC13, ZBTB38, RBFOX3, DNAH10, CEACAM3, KIAA1210, DNM3, MIR3936HG, BDH1, RELL1, NR2E3, SYNPR, TRAPPC9, EHMT2,
LINGO2, PMFBP1, NT5C2, ILRUN, DPY30, SNX29, HOXC6, DYTN, CHRNA5, FER, LINC02092, MUC4, ABCA6, RUNX1, FGGY, ITGB8, MGMT, DNAJB4, CELF4, PTPA, CPPED1, GRAMD1C, MYO16, CNTNAP4, MTCH2,
PIK3CB, CABLES1, AIFM3, CYP2A6, KIF1B, LOXL1, RAI14, HDLBP, RNF103, EVL, JAZF1, TAFA4, CADM2, DCST2, TXNDC11, CCDC92, RAB4B-EGLN2, MYRIP, NPAS3, SCARB2, ETV5, LINC01478, CHRNB4, TMC3-AS1, RPTOR,
PLA2G4E, HYKK, KLF13, PLEKHA5, CAMK1D, REPS2, HOXA11, MALRD1, COBLL1, LIN28B, ZNRF3, TTC7A, CCDC91, PBRM1, MTIF3, SEMA5A, DAGLA, CYP2A7, SPMIP3, ASRGL1, OPN1LW, CFAP418-AS1, RBFOX1, TCF7L2, TBX15,
FHIT, IREB2, HOXC5, CAPN13, GNAT2, HOXC12, MIR99AHG, PATJ
